Organism: Homo sapiens
Source: Harmonizome dataset HPO Gene-Disease Associations
Set type: phenotype
Association: gene-phenotype associations by mapping disease genes to disease phenotypes
Measurement: association by data aggregation

Genes (182):
RAPSN, GUSB, NF1, BUB1B, SMC1A, GLB1, SCN4A, TRIM32, SETBP1, HBA1, FAM20C, MPL, GDF3, TPM2, ANTXR2, ACTB, ERCC5, OBSL1, MED12, HDAC8, BMPER, CCDC22, TRPV4, BBS5, LFNG,
UBA1, HRAS, IFT27, CRLF1, TTC8, HIRA, IDS, ANKRD11, WDR35, KRAS, CANT1, LIFR, RIT1, FBN2, FGFR1, NIPBL, TECPR2, IGBP1, PAFAH1B1, WDPCP, MAP2K1, YWHAE, OFD1, SHOC2, B3GALT6,
ABCC9, BBS4, GPC3, PTCH1, GNS, DLL3, ERCC6, TMCO1, ERCC2, SRCAP, CBL, MAP2K2, SEMA5A, RAF1, LHX1, TRIP11, HNF1B, HBA2, SLC26A2, NPHP1, EBP, WASHC5, TNNT3, NBAS, SMC3,
FTO, PUF60, GNPTG, NBN, B3GAT3, TCTN2, MKKS, BBS9, KIF22, TCF4, HES7, PHGDH, PIGA, MECP2, RAB33B, ATRX, TRMT10A, PIEZO2, GPC4, SMAD4, GNAS, ACAN, BBS2, TRAPPC2, INPPL1,
TBX1, DOK7, KIFBP, TFAP2A, TNNI2, LHX3, ESCO2, IDUA, PALB2, BBIP1, CCDC8, ECEL1, TBX6, FHL1, MKS1, KIF7, MEGF8, SPRED1, CTNND2, FLNB, WNT7A, SMARCAL1, RB1, SOS1, CHL1,
BBS12, MYH3, CNTN4, COL11A1, BBS10, HSPG2, MGAT2, CEP290, ZC4H2, NLRP1, DYM, HDAC4, WNT5A, ARL6, GP1BB, CHN1, CD96, ALDOA, DHCR7, CUL7, ROR2, CHST3, ROBO3, BRAF, ACTG1,
RNU4ATAC, EFNB1, COMT, GDF6, FGD1, PTPN11, MESP2, KCNJ8, GLE1, CRBN, GPC6, SOX9, XYLT1, GATA4, TRAPPC9, RAD21, COL11A2, UFD1, MEOX1, LZTFL1, COL2A1, UBE2A, ARVCF, ERCC1, SLC35D1,
NOTCH2, BBS7, SDCCAG8, RPS19, RAB23, BBS1, RMRP

Gene list: short neck
Diminished length of the neck. (Human Phenotype Ontology, HP_0000470)
Link: http://compbio.charite.de/hpoweb/showterm?id=HP:0000470
